# tcf7l1a

Organism: Danio rerio
Source: FishEnrichr library GO Biological Process 2018
Set type: genes annotated to a Gene Ontology biological process

Genes (53):
aatf, ankra2, bach1b, bach2a, bach2b, ctr9, dacha, dachb, dachc, dachd, egr1, egr3, egr4, elf2a, elf2b, fosl1a, fosl1b, fosl2, foxc1a, foxc1b, gtf2h2, hmga2, klf2a, klf2b, mlf2,
nanog, phf10, phf19, ptf1a, qrich1, rfxap, ripk2, ripply1, si:ch1073-349o24, si:ch211-79k12, si:dkey-27c15, si:dkeyp-97b10, si:zfos-128g4, sltm, snai2, snai3, sox17, sox18, sox19a, sox19b, ss18l2, stc1l, tbx5a, tcf7l1b, tp63,
vsx1, zc3h4, znf326
